Factor: Spps (Sp1-like factor for pairing sensitive-silencing)
Species: Drosophila melanogaster
Database: ChIP-Atlas target genes
Method: ChIP-seq peaks within 1 kb of the transcription start site, averaged over public experiments; at most 1,000 genes are listed

Genes ranked by mean peak score (1000):
cad, lbe, Dfd, srp, exex, Vsx1, cnc, C15, oc, ORY, ems, eyg, otp, unc-4, ap, lbl, ey, Awh, slp1, gsb, Vsx2, B-H1, opa, abd-A, toy,
grn, caup, vg, lab, tey, ro, T48, tup, unpg, fkh, pnr, scro, Optix, Ptx1, vvl, trh, wg, D, Gsc, CG13917, Sox21b, bi, Doc1, shot, CG11629,
al, rib, nerfin-2, CG8160, Dr, B-H2, gsb-n, inv, fd102C, wcy, CG4949, HGTX, cpo, Doc3, Gbeta13F, AlkB, Doc2, tio, bab2, H15, btd, Dll, Fas3, CG11085, Der-1,
L, tai, TER94, unc-5, Rfx, SoxN, Glyp, CG4259, zld, mid, noc, pdm3, Eip78C, odd, prd, ss, retn, byn, Sp1, eya, bs, CG17544, so, ara, sens-2,
Best1, Traf4, fz, elB, fd96Cb, Abd-B, Lim1, CG31559, Scr, gcm, Lmx1a, zfh1, atl, Wsck, sr, Hsp70Ba, erm, pzg, CG12974, Nost, CG6656, Poxn, Ip6k, Pde8, kn,
CG13506, CG13891, dome, Ubqn, Rac2, Jupiter, mab-21, sob, comm, OdsH, Ntan1, pdm2, Ten-m, en, svp, CG1354, CG32532, danr, CG33453, nub, Sox102F, mts, Rack1, CG18766, Rubicon,
Sfxn1-3, ato, Ets65A, E5, Dscam1, FBXO11, GstE12, Uba1, SpdS, Calr, pb, knrl, tal-AA, tal-3A, tal-2A, tal-1A, dac, RpL41, NaCP60E, Six4, ush, Toll-7, AhcyL2, 18w, lz,
c11.1, Skel, IP3K1, mthl14, E(bx), ftz-f1, Eip74EF, dpr16, FER, jbug, CG31688, Vha68-2, CG11151, Hr3, CG46321, disco, Cad96Ca, CG13654, mura, RnpS1, CASK, CG42788, CG9016, emc, AMPKalpha,
Tie, CG11353, hth, tutl, Glut4EF, CG1146, SMC1, Hsp68, dikar, Su(z)2, sc, vnd, yuri, esg, mtd, osa, Cad86C, H2.0, CG13996, msi, Ten-a, fd59A, CG3164, CG6006, Fmr1,
RpL7-like, JhI-21, CG34164, Dpit47, Adf1, ASPP, Rab35, peb, apt, mspo, CG6891, CCKLR-17D3, CG4766, pnt, Gdh, eve, tnc, bun, Tpi, nsl1, c(3)G, Acyp2, Trf2, mirr, HDAC6,
CG9114, Rho1, tsh, Lpin, Poxm, Cyp6a16, hh, CG31121, CG11069, CG31522, Tpst, CG46311, MYPT-75D, Smg5, Ance, dnc, CG3939, pros, trn, zfh2, salm, salr, Argk1, scny, bap,
hbs, zpg, Rexo5, CG9932, CG3358, nemy, CG31140, TfAP-2, caps, mub, CG34347, beat-Ia, CG32107, bsf, Ntf-2r, tkv, CG14830, psq, CG8414, bsh, CG42673, dve, scyl, twi, glob1,
mam, Fer1, Gdap2, Tom, rt, grsm, Spc25, Exn, CG3961, Gp150, ome, Ziz, egr, CG5151, aqz, fz4, ctrip, Drgx, ktub, CG11145, sgll, CG2993, tou, Bx, wnd,
Hmx, Spn42Da, lola, tara, Naprt, tbrd-3, shep, rdx, aralar1, Mob2, dpy, CG13101, ttk, dnr1, 14-3-3zeta, CG4049, CG3253, dpp, pk, CG12828, RpL7, Ripalpha, Gasp, dup, SRPK,
Fbl6, ck, IntS6, Rtel1, CG33679, Fhos, a, mRpS26, CG13698, DJ-1alpha, cu, cher, smp-30, jvl, Unc-115a, CG32301, jim, CG1806, stv, Pdp1, Rab5, Axud1, Shrm, Hsp70Bc, Psc,
sty, CG5225, Gycalpha99B, CG7582, CG6424, CG46315, CG3009, CG18507, CG12730, galectin, CG13430, BORCS7, Socs36E, CG17681, mlt, Idh, CG4496, RpL14, Nelf-E, CG1998, hbn, Chpf, TRAM, Set2, Reg-5,
Snoo, CG7231, drm, PH4alphaEFB, CG31038, mthl10, Abcd3, CG42747, Rab40, CG42258, trbl, wit, geko, for, CG12290, Sema5c, cic, lawc, RpL30, Adk3, hb, jing, dan, snRNP-U1-70K, CG14990,
slp2, Edg84A, pxb, dsf, disco-r, CG6287, CG18577, CAP, Gad1, CG14989, Rx, Atxn7, MtnA, CG8500, eIF3b, Patronin, Pp2B-14D, GstS1, tacc, kek1, Nedd4, CG7509, Hsp70Bbb, CG10600, gus,
CG17786, Ythdc1, CG12010, bbg, dar1, Syn2, yps, mfrn, Gp93, Cyt-c-d, CG31808, ph-d, p, CG8036, CG6154, Ald1, Lim3, Con, CG11883, Rtnl1, SmD3, Oda, CG34398, gudu, CG5149,
RapGAP1, Cad74A, tay, Msp300, Git, Elp2, CG32195, Src64B, HDAC1, bru2, CG4328, mRpL53, CG33155, AGO1, rn, CG43051, jar, Cdc14, mthl5, sca, klu, rpr, wake, Myd88, acj6,
jumu, CG6023, spirit, CG12065, ppk8, DIP-alpha, sm, bark, edl, px, His3:CG33830, His3:CG33827, His3:CG33824, His3:CG33821, His3:CG33818, in, Toll-9, His4:CG33909, His4:CG33905, His4:CG33903, His4:CG33901, His4:CG33889, His4:CG33887, His4:CG33885, His4:CG33883,
His4:CG31611, His3:CG33866, His3:CG33863, His3:CG33860, His3:CG33857, His3:CG33854, His3:CG33851, His3:CG33848, His3:CG33845, His3:CG33842, His3:CG33839, His3:CG33836, His3:CG33833, His3:CG33815, His3:CG33812, His3:CG33809, His3:CG33806, His3:CG33803, His3:CG31613, rdgA, Fen1, Dek, CG4374, CG43255, Hex-A,
CG13300, CG13287, nolo, mys, fs(1)h, mld, Eip63E, sesB, Dys, pan, ec, zormin, sas, CG8306, sns, dpr18, Hr39, CG31626, CG12395, CG10936, Tep3, Tep2, Drat, tna, mtTFB1,
Ccdc56, CG11658, CG30089, Tlk, Orp8, CrebA, Pex1, mip40, Tab2, mor, Hel89B, Vha16-5, CG12299, RpS21, CG3104, CG2991, CG42663, chrb, tin, CG5953, CG42814, CG42813, Nlg3, Myo31DF, CG6094,
P5cr-2, CG5823, fne, Pdi, rho, CG10433, rgn, bel, bip1, chinmo, CG34367, Dbx, GlcAT-S, KP78b, KP78a, prage, Adar, Gli, hkb, SP1173, hppy, Cbl, CG5973, CG3097, Snx27,
side-V, croc, Ptp99A, mfr, Tsp66E, tj, htk, NLaz, skd, spri, COX7AL2, CG10874, Snap29, Indy, CG5554, CG5214, CG17734, CG13907, mod(mdg4), Itgbn, CG42238, Mettl3, KrT95D, Sox14, PPP1R15,
wor, gcm2, Hsp70Bb, mRpL30, HLH4C, HLH3B, eIF3a, CG1074, Rgl, grnd, CG10283, olf413, dx, RpL7A, Sar1, Eip75B, stan, CG9171, CG13252, Men-b, CG6051, SP555, CG14042, CG4467, sd,
PGRP-LE, Alh, Pdk1, MFS3, Hacd2, Akap200, CycB3, MCU, coro, milt, VhaAC45, Gnptab, CG12236, bchs, Polr2F, rols, CG32264, Shmt, CG3726, rau, Ets98B, smal, smid, SMSr, Btk,
tko, Gpdh1, Dlg5, CG4970, rtv, Dlic, lace, RhoGEF3, OtopLa, sdk, scb, omd, flfl, Pka-C3, Atg1, CG6073, CG34130, CG11899, crb, CG42810, CG12206, Snp, CG13501, CG11788, CG10444,
Pde11, fy, emb, eIF4E1, Tollo, Obp28a, Svil, wun, Prx2, pum, Hers, Pka-R2, CG12128, MFS10, CG11362, Rpp20, COX6B, CG33932, CG18809, CG42340, CG3918, BTBD9, Atg8a, pico, Nup205,
CG14223, raskol, otk2, tws, gem, NKAIN, EcR, ps, fj, CG46388, CG13912, ckd, Kr, Ets21C, CG46319, hng3, corto, Sfp26Ad, CG8173, bnl, VGlut, Tm1, LeuRS-m, Dhc64C, CG45218,
lilli, ast, S, NTPase, CG44325, mago, Tmtc3, InR, Myc, FASN1, CG9095, Np, Meltrin, C1GalTA, Rbp1-like, Sirt2, CG4360, Spec2, RpL13A, Dph4, run, Act5C, mwh, LysB, grh,
Cht2, CG8001, CG8635, wdb, pins, Mpcp2, CG43246, His4:CG33899, His4:CG33897, His4:CG33895, His4:CG33893, His4:CG33891, para, Cnx14D, CG33298, RpL23, CG13531, SNF4Agamma, Dsp1, CG9921, arr, Spn27A, CG34310, CG31909, ben,
blot, upd1, gl, cora, dpr2, tfc, par-1, Ser, Smox, Hr51, MEP-1, tei, ptc, CG2652, bol, ct, sbb, RpS29, vig, Galphai, Lac, Inx2, Sap-r, Cka, Pu,
CG4286, Cad99C, CG7884, CG12708, Syt4, Gld, fwd, Tsp74F, RanBPM, brk, CG43693, mas, PhKgamma, CG3823, btsz, Fbxl7, Tmem18, DUBAI, Atpalpha, alc, CG8788, CG44286, CG6040, Ppcs, OXA1L,
Tsp42Ea, CG30159, rhea, CG7896, prod, drl, Galphao, tapas, CG10098, Kpc1, CG42542, ball, THADA, His2Av, Prosap, Best2, Lmpt, Actbeta, CG11686, Ace, sim, larp, Tsp42Ef, Men, CG14657,
Glut1, CG11498, Vha55, Snx3, Ndae1, Rbp9, sgg, Wdr92, Prestin, CG45045, GEFmeso, CG42697, Mrp4, D2hgdh, ds, CG7720, nord, nrv1, Pif1B, Pif1A, Etf-QO, CG5910, alt, CG7655, Sesn,
CG46429, betaTub60D, Pfrx, Npc2a, Got2, CG14450, CG11367, aop, CG13476, CG13293, Lasp, Dab, CG43954, fng, Nplp1, CG2017, CG13896, Gpo1, dpr12, CG15531, inc, Hsp110, ckn, lectin-22C, Su(dx),
RhoGEF64C, bcd, Kank, CG13631, M7BP, Rtca, Fatp3, CG4199, dock, CG3862, CG4928, PAN2, AIMP1, ham, sima, trx, obst-B, rno, mri, CG11444, lute, NFAT, Ipp, Chc, shakB,
Rbp6, bor, asun, CG14795, miple2, mfas, Hnf4, fray, RpL37A, CG4267, sick, RpL3, CG6693, Pvr, Tsp42Ee, Tsp42Ed, nebu, Pez, Cpr, Ubr1, fd96Ca, RasGAP1, Cam, cv-2, CG31798
